# phosphatidylethanolamine binding

Organism: Drosophila melanogaster
Source: Gene Ontology annotations
Aspect: molecular function
Evidence codes: IBA biological aspect of ancestor

Binding to a phosphatidylethanolamine, a class of glycerophospholipids in which a phosphatidyl group is esterified to the hydroxyl group of ethanolamine.

Genes annotated directly (3):
- Atg8b (Autophagy-related 8b): enables, IBA
- Esyt2 (Extended synaptotagmin-like protein 2): enables, IBA
- Atg8a (Autophagy-related 8a): enables, IBA

Identifier: GO:0008429
Parent terms: is a phospholipid binding
